Gene set: Pitx1
Species: Homo sapiens
Database: Harmonizome dataset MotifMap Predicted Transcription Factor Targets
Description: paired-like homeodomain 1. This gene encodes a member of the RIEG/PITX homeobox family, which is in the bicoid class of homeodomain proteins. Members of this family are involved in organ development and left-right asymmetry. This protein acts as a transcriptional regulator involved in basal and hormone-regulated activity of prolactin. [provided by RefSeq, Jul 2008] (NCBI Entrez Gene Database, 5307)
Set type: transcription factor
Association: target gene-transcription factor associations predicted using known transcription factor binding site motifs
Measurement: association by computational motif search

Genes (1):
ATPAF2
